# Lynch syndrome

Organism: Homo sapiens
Source: Orphanet rare diseases and associated genes

A rare form of hereditary nonpolyposis colon cancer (HNPCC) characterized by predisposition to a wide variety of cancers, including neoplasms of the digestive tract, urinary tract, endometrium, ovary, brain, and prostate, as well as sebaceous skin tumors. LS-associated tumors are typically characterized by the presence of microsatellite instability (MSI) and loss of expression of MMR proteins in tumor tissue.

Associated genes (9):
- PMS2 (PMS1 homolog 2, mismatch repair system component): disease-causing germline mutation(s), PMID:18602922 PMID:20301390
- KRAS (KRas proto-oncogene, GTPase): biomarker tested, PMID:19731079
- MSH6 (mutS homolog 6): disease-causing germline mutation(s), PMID:25318681 PMID:20301390
- TGFBR2 (transforming growth factor beta receptor 2): candidate gene tested, (not yet assessed)
- MLH1 (mutL homolog 1): disease-causing germline mutation(s), PMID:23100212 PMID:26149658 PMID:20301390
- MSH2 (mutS homolog 2): disease-causing germline mutation(s), PMID:22234272 PMID:26076155 PMID:20301390
- PIK3CA (phosphatidylinositol-4,5-bisphosphate 3-kinase catalytic subunit alpha): biomarker tested, PMID:19731079
- PMS1 (PMS1 homolog 1, mismatch repair system component): candidate gene tested, (not yet assessed)
- EPCAM (epithelial cell adhesion molecule): disease-causing germline mutation(s), PMID:21769135 PMID:23938213 PMID:20301390

Identifier: ORPHA:144
Parent terms: is a Hereditary nonpolyposis colon cancer
